B-type natriuretic peptide (BNP)
Therapeutic Target Database, literature-reported target

Gene: NPPB
Synonyms: Natriuretic peptides B; NPPB; Gammabrain natriuretic peptide; BNP32; BNP(529); BNP(132)
Class: Natriuretic peptide family
Function: Cardiac hormone which may function as a paracrine antifibrotic factor in the heart. Also plays a key role in cardiovascular homeostasis through natriuresis, diuresis, vasorelaxation, and inhibition of renin and aldosterone secretion. Specifically binds and stimulates the cGMP production of the NPR1 receptor. Binds the clearance receptor NPR3.

Drugs by highest clinical status
Investigative: BD-NP (modulator)
